Organism: Homo sapiens
Source: Enrichr library HMDB Metabolites
Set type: enzymes and proteins linked to a metabolite
Resource: http://www.hmdb.ca/downloads

Genes (24):
CYP2B6, CYP2E1, CYP4B1, AKR1D1, CYP2A13, CYP2A6, CYP2S1, CYP2A7, CYP4X1, CYP2C8, CYP2C19, CYP2F1, CYP3A43, CYP3A4, CYP2J2, CYP2D6, CYP3A7, CYP3A5, CYP1B1, CYP1A1, CYP19A1, CYP1A2, CYP4Z1, CYP2C9

Gene list: C19H28O2 (HMDB03959)
